Disease: IVIC syndrome
Species: Xenopus tropicalis
Database: Alliance of Genome Resources disease annotations
Description: A syndrome characterized by radial ray defect of variable severity, mixed congenital hearing loss, mild thrombocytopenia, and external ophthalmoplegia that has material basis in heterozygous mutation in the SALL4 gene on chromosome 20q13.2.
Identifier: DOID:0111381
Synonyms: Instituto Venezolano de Investigaciones Cientificas syndrome; oculo-oto-radial syndrome; oculootoradial syndrome; OORS; radial ray defects, hearing impairment, external ophthalmoplegia, and thrombocytopenia
Parent terms: is a autosomal dominant disease; is a imperforate anus; is a thrombocytopenia; is a syndrome; is a ophthalmoplegia; is a Congenital Hand Deformities; is a Bilateral Hearing Loss
Evidence codes: IEA electronic annotation

Associated genes (1):
- sall4 (spalt-like transcription factor 4): implicated via orthology, IEA based on SALL4 (Hsa)
